Disease: congenital diaphragmatic hernia
Species: Rattus norvegicus
Database: Alliance of Genome Resources disease annotations
Description: A diaphragm disease characterized by the lack of development of all or part of the diaphragm, which results in an abnormal opening that allows the stomach and intestines to move into the chest cavity and crowd the heart and lungs.
Identifier: DOID:3827
Synonyms: agenesis of hemidiaphragm; Bochdalek hernias; CDH; congenital diaphragmatic defect; congenital diaphragmatic defects; congenital diaphragmatic hernias
Parent terms: is a physical disorder; is a Congenital Abnormalities; is a Diaphragmatic Hernia
Child terms with annotated genes: Donnai-Barrow syndrome (1)
Evidence codes: IEA electronic annotation; IEP expression pattern; IMP mutant phenotype

Associated genes (41):
- Pdgfra (platelet derived growth factor receptor alpha): implicated via orthology, IEA based on Pdgfra (Mmu)
- Htr2a (5-hydroxytryptamine receptor 2A): marker, IEP PMID:24888825
- Myrf (myelin regulatory factor): implicated via orthology, IEA based on MYRF (Hsa)
- Tnf (tumor necrosis factor): marker, IEP PMID:10541330
- Cbl (Cbl proto-oncogene): marker, IEP PMID:23143077
- Ace (angiotensin I converting enzyme): marker, IEP PMID:9498404
- Slit2 (slit guidance ligand 2): marker, IEP PMID:19944214
- Sftpa1 (surfactant protein A1): marker, IEP PMID:11051153
- Igfbp5 (insulin-like growth factor binding protein 5): marker, IEP PMID:19844724
- Igf2 (insulin-like growth factor 2): marker, IEP PMID:24352370
- Atp7a (ATPase copper transporting alpha): marker, IEP PMID:25319798
- Lrp1 (LDL receptor related protein 1): implicated via orthology, IEA based on Lrp1 (Mmu)
- Slc6a4 (solute carrier family 6 member 4): marker, IEP PMID:24888825
- Pls3 (plastin 3): implicated via orthology, IEA based on PLS3 (Hsa), Pls3 (Mmu)
- Scnn1a (sodium channel epithelial 1 subunit alpha): marker, IEP PMID:16214817
- Aldh1a2 (aldehyde dehydrogenase 1 family, member A2): implicated via orthology, IEA based on ALDH1A2 (Hsa)
- Sftpb (surfactant protein B): marker, IEP PMID:11051153
- Eln (elastin): marker, IEP PMID:12194112
- Wt1 (WT1 transcription factor): implicated via orthology, IEA based on Wt1 (Mmu)
- Igf1 (insulin-like growth factor 1): marker, IEP PMID:11409163
- Ptger1 (prostaglandin E receptor 1): marker, IEP PMID:29115963
- Frem1 (Fras1 related extracellular matrix 1): marker, IEP PMID:26382659 | implicated via orthology, IEA based on FREM1 (Hsa), Frem1 (Mmu)
- Bmp4 (bone morphogenetic protein 4): marker, IEP PMID:18280291
- Slit3 (slit guidance ligand 3): marker, IEP PMID:19944214 | implicated via orthology, IEA based on Slit3 (Mmu)
- Scnn1b (sodium channel epithelial 1 subunit beta): marker, IEP PMID:16214817
- Igfbp3 (insulin-like growth factor binding protein 3): marker, IEP PMID:19844724
- Ep300 (EP300 lysine acetyltransferase): marker, IEP PMID:24488106
- Nr2f2 (nuclear receptor subfamily 2, group F, member 2): implicated via orthology, IEA based on Nr2f2 (Mmu)
- Gata4 (GATA binding protein 4): implicated via orthology, IEA based on Gata4 (Mmu)
- Agtr2 (angiotensin II receptor, type 2): implicated, IMP PMID:22113494
- Lcn2 (lipocalin 2): marker, IEP PMID:27592368 | marker via orthology, IEA based on LCN2 (Hsa)
- Nos3 (nitric oxide synthase 3): marker, IEP PMID:29216632
- Vegfa (vascular endothelial growth factor A): marker, IEP PMID:15879288
- Ptgir (prostaglandin I2 receptor): marker, IEP PMID:29115963
- Sod1 (superoxide dismutase 1): marker, IEP PMID:26534761
- Kif7 (kinesin family member 7): marker, IEP PMID:25921351 | implicated via orthology, IEA based on Kif7 (Mmu)
- Sox7 (SRY-box transcription factor 7): implicated via orthology, IEA based on Sox7 (Mmu)
- Zfpm2 (zinc finger protein, multitype 2): implicated via orthology, IEA based on ZFPM2 (Hsa), Zfpm2 (Mmu)
- Ndst1 (N-deacetylase and N-sulfotransferase 1): implicated via orthology, IEA based on Ndst1 (Mmu)
- Sod2 (superoxide dismutase 2): marker, IEP PMID:26534761
- Gata6 (GATA binding protein 6): marker, IEP PMID:18280291

Further genes annotated to more specific terms (1):
- Lrp2 (LDL receptor related protein 2)
